# positive regulation of maintenance of mitotic sister chromatid cohesion, centromeric

Organism: Mus musculus
Source: Gene Ontology annotations
Aspect: biological process
Evidence codes: ISO sequence orthology

Any process that activates or increases the frequency, rate or extent of maintenance of mitotic sister chromatid cohesion in the centromeric region.

Genes annotated directly (1):
- Bub1 (BUB1, mitotic checkpoint serine/threonine kinase): involved in, ISO

Identifier: GO:2000720
Synonyms: positive regulation of maintenance of centromeric mitotic sister chromatin cohesion; positive regulation of maintenance of mitotic sister chromatin cohesion at centromere; positive regulation of maintenance of sister chromatin cohesion at centromere at mitosis
Parent terms: is a positive regulation of maintenance of mitotic sister chromatid cohesion; is a regulation of maintenance of mitotic sister chromatid cohesion, centromeric
Regulates: positively regulates maintenance of mitotic sister chromatid cohesion, centromeric
